PMC9579367-Table 1.xlsx-GSE6764 UP-Gene Symbol
Homo sapiens, Enrichr library Rummagene signatures

Study: PMC9579367, GSE6764
Set type: gene sets mined from supplementary tables of open-access papers
Resource: https://rummagene.com/

Labelled up (769):
AACS, AAK1, ABCC10, ABCC4, ABCC5, ABCF2, ABCF2-H2BK1, ABL2, ACLY, ACSL4, ADA, ADAMDEC1, ADAR, AGO2, AGPAT1, AGRN, AKR1B10, AKR1B15, AKR1C1, AKR1C2, AKR1C3, AKR1C4, ALB, ALDOA, ALMS1,
ANGEL2, ANGPT1, ANKRD27, ANKRD29, ANKS6, ANLN, ANO10, ANXA2, ANXA2P2, AP3M2, APOBEC3B, APOBEC3D, APOBEC3F, APOBEC3G, APOBEC3H, ARHGEF3, ARID4B, ARMC1, ASAP1, ASAP2, ASH1L, ASPH, ASPM, ASXL2, ATAD2,
ATF6, ATP1B1, ATP1B3, ATP5F1C, ATP6AP1, ATP6V1C1, ATP6V1H, ATXN1, AURKA, B3GALNT2, BAMBI, BARD1, BBLN, BBX, BCAT1, BCCIP, BICC1, BIRC5, BLM, BLOC1S3, BLVRA, BOLA2, BOLA2B, BORA, BSG,
BTN2A1, BTN2A2, BTN2A3P, BUB1, BUB1B, BUB3, CA12, CACYBP, CADM1, CAMSAP2, CAP2, CASK, CBFA2T2, CCAR1, CCDC34, CCDC86, CCDC93, CCL18, CCL20, CCL3, CCL3L1, CCL3L3, CCNA2, CCNB1, CCNB2,
CCNE2, CCT6A, CD109, CD2, CD200, CD34, CD52, CDC20, CDC25C, CDC7, CDCA3, CDCA5, CDK1, CDK16, CDK6, CDKN2A, CDKN2B, CDKN2C, CDKN3, CELF6, CENPE, CENPF, CENPK, CENPL, CENPU,
CENPW, CEP152, CEP350, CEP41, CEP55, CEP68, CEP83, CHD1L, CHD7, CHML, CHPT1, CHST11, CKAP2, CKAP2L, CKAP4, CKS2, CNIH4, CNOT4, CNOT6, COA6, COG2, COL15A1, COL1A1, COL1A2, COL4A1,
COL4A2, COL5A2, COL8A1, COX20, COX7B2, CPD, CPSF6, CRIPT, CS, CSPP1, CTHRC1, CTPS2, CTSA, CTSC, CUX1, CXCL10, CYRIB, CYTH2, DCAF13, DCDC2, DCLRE1C, DCTN5, DDX39A, DEPDC1, DEPDC1B,
DESI2, DGKH, DGKQ, DIAPH3, DLG5, DLGAP5, DNAH14, DNAJB6, DNAJC6, DNMT3A, DOCK9, DONSON, DRC8, DSCC1, DSTYK, DTL, DTNA, DUT, DVL3, DYNC1H1, DYRK2, E2F3, E2F8, EBF1, ECT2,
EDIL3, EFNA4, EHD4, EHMT2, EIF3H, ELOVL2, ENAH, ENTPD1, EPSTI1, ERMP1, EXOSC4, EZH2, FAIM, FAM13C, FAM169A, FAM219B, FAM3B, FAM50A, FANCD2, FANCG, FANCI, FAT1, FBXO32, FGF13, FIGNL1,
FLVCR1, FNBP4, FOXK2, FOXM1, FOXP1, FRMD3, FTH1, FZD6, FZD7, GALNT10, GDI1, GGPS1, GINS1, GJC1, GLA, GLMP, GLS, GLUL, GLYR1, GM2A, GMNN, GNAL, GNPAT, GOLM1, GOLPH3L,
GON4L, GPATCH2, GPATCH4, GPC3, GPD1L, GPR158, GRAMD1A, GREB1, GRK3, GSN, H1-2, H2AC18, H2AC19, H2AX, H2BC11, HARS2, HAUS3, HDAC11, HEATR1, HELLS, HERC6, HEXA, HEY1, HGH1, HJURP,
HKDC1, HMGA1, HMGB2, HMGCS1, HMMR, HNRNPC, HNRNPCL1, HNRNPCL2, HNRNPCL4, HNRNPU, HOMER1, HOXA13, HOXA3, HOXD4, HRCT1, HSD17B3, HSP90AB1, HSP90AB3P, HSPA1B, HSPA4, HSPB1, HSPH1, HTATIP2, IFI27, IFI27L1,
IFI27L2, IFI44, IFIT3, IFT81, IGF2BP2, IGF2BP3, IGSF3, ILF3, INO80D, INPP5F, INTS8, IQGAP3, IRAK1, IRS1, IRX3, ISG15, ITGA2, ITGA6, ITGB3BP, ITGBL1, JADE2, JCAD, JPT1, KDM5B, KHDC4,
KIF11, KIF14, KIF18B, KIF20A, KIF2A, KIF2C, KIF4A, KIF4B, KLHL21, KLHL23, KNL1, KNTC1, KPNA2, KRABD5, KRT23, KRTCAP2, LAMA4, LAMC1, LAMP3, LARP1, LBR, LCN2, LEF1, LENG8, LGALS3BP,
LIG3, LMNA, LNPEP, LOXL2, LPCAT1, LPL, LRP11, LRRC1, LRRC69, LSM11, LTBP2, LYZ, MACROH2A2, MAD2L1, MAF1, MAGED2, MANEAL, MAP1B, MAP2, MAP4K4, MARCKS, MATR3, MCM3, MCM4, MCM5,
MCM6, MCM7, MCM8, MDK, MDM4, MED12, MELK, MFSD6, MICA, MICAL1, MICB, MID1, MIS18BP1, MKI67, MND1, MOB3B, MPP7, MPPED2, MRAP2, MRPS21, MSH2, MSI2, MTERF3, MTFR2, MTR,
MUC13, MX1, MX2, MYBL1, MYO5A, NAA25, NAA40, NAP1L1, NAV1, NAV3, NBR1, NCAPD2, NCAPG, NCAPH, NCOA2, NCOA3, NDC80, NDE1, NDRG1, NDRG3, NECAB3, NEDD4L, NEK2, NEK3, NEU1,
NFYA, NHSL3, NIPAL2, NOTCH3, NPC1, NPM1, NPNT, NQO1, NRCAM, NRXN3, NSD2, NSMAF, NSMCE2, NTAQ1, NUF2, NUP133, NUSAP1, OAS1, OAS2, OAS3, OGA, OIP5, OLFML2B, ONECUT2, OSBPL3,
OSGIN1, OTUD6B, PABIR2, PABPC1, PABPC3, PABPN1, PACC1, PALLD, PAQR9, PARD3B, PARP12, PARPBP, PARVB, PBK, PBXIP1, PCLAF, PCNA, PDCD2, PDCD5, PDE7A, PDGFA, PDK1, PDZK1, PDZK1P1, PEAK1,
PECAM1, PEG10, PEX6, PGP, PHF20L1, PHYHIPL, PIGC, PLA2G4C, PLAG1, PLCB1, PLCG1, PLEKHA8, PLEKHA8P1, PLP2, PLPPR1, PLVAP, PLXNC1, PODXL, POGK, POLA1, POLRMT, PPAT, PPDPF, PPOX, PRAG1,
PRC1, PRCC, PRKAA2, PRKAB1, PRKD2, PRKDC, PRR11, PRRC2C, PRUNE1, PRXL2B, PSMD4, PSMG3, PSPH, PTGFRN, PTK2, PTPN14, PTPRG, PTPRH, PTTG1, PTTG2, PTTG3P, PUS7, RAB11FIP4, RAB3B, RACGAP1,
RAD51AP1, RAP2A, RARRES1, RASAL2, RASSF4, RB1CC1, RBIS, RBM12B, RBM15, RBM24, RBP7, RCAN3, RCC2, RCN2, RFC4, RFX5, RGCC, RGS10, RGS5, RHBDF2, RHNO1, RIPK2, RLIM, RMI2, RNASEH2A,
RNF157, RNF213, RNF44, RO60, ROBO1, RP9, RPL31, RPP40, RPRD2, RPS6KA3, RRAGD, RRM2, RRM2B, RRP15, RRS1, RTN1, RUMY1, RUMY2, RUMY3, RUMY4, RUSC1, SAC3D1, SACK1D, SACK1H, SACS,
SAE1, SAMD9L, SATB2, SBNO1, SCRIB, SEMA3G, SERF1A, SERF1B, SESTD1, SETDB1, SF3B4, SFN, SGO2, SHCBP1, SINHCAF, SIPA1L2, SIX1, SLAMF8, SLC1A3, SLC22A5, SLC26A2, SLC35F6, SLC38A1, SLC38A6, SLC38A9,
SLC39A10, SLC44A3, SLC51B, SLC52A1, SLC52A2, SLC7A11, SLC7A6, SLC9A6, SLCO2A1, SMARCA4, SMARCC1, SMG7, SMOC2, SMPX, SMURF2, SMYD2, SMYD3, SNX27, SORT1, SOS1, SOWAHA, SOX13, SOX4, SOX9, SPAG4,
SPATS2, SPC25, SPDL1, SPINK1, SPP1, SPSB1, SPTAN1, SQLE, SQSTM1, SRXN1, SSUH2, STAMBPL1, STAT1, STAU2, STC1, STIL, STIP1, STK39, STMN1, STRN, STX6, STXBP6, SUCO, SULT1C2, SYNJ2,
TAF1A, TAP1, TAP2, TARBP1, TBC1D31, TBCE, TCHP, TDRD7, TDRKH, TEAD2, TEFM, TERF1, TESC, TET3, TGFBR1, THEM4, THOC2, THY1, TIPRL, TK1, TKT, TLCD1, TMEM106C, TMEM245, TMEM267,
TMEM64, TMEM68, TMEM98, TMPO, TNFRSF21, TNFSF15, TNFSF4, TNPO1, TOMM40L, TOP1MT, TOP2A, TOR1AIP2, TP53BP2, TPM2, TPR, TPX2, TRAF5, TRIM11, TRIM16, TRIM16L, TRIM31, TRIM52, TRIM6, TRIM69, TRIM71,
TRIP13, TRMT13, TRMT6, TTC13, TTK, TTL, TTLL4, TUFT1, TULP3, TXNRD1, TYMS, UBAP2, UBAP2L, UBD, UBE2A, UBE2C, UBE2S, UBE2T, UBN2, UBQLN4, UBR5, UHRF1, UPF3B, USP21, UTP14A,
UTP14C, UXS1, VAMP1, VARS1, VASH2, VCPIP1, VGLL4, VIRMA, VPS13B, VPS45, VRK1, VSIG10L, VWF, WASHC5, WNK1, XPO1, XPO5, XPR1, YWHAZ, YY1AP1, ZBED3, ZBTB33, ZBTB37, ZBTB41, ZC3H3,
ZC3HAV1, ZFP62, ZIC2, ZNF207, ZNF235, ZNF260, ZNF267, ZNF318, ZNF398, ZNF532, ZNF605, ZNF618, ZNF623, ZNF704, ZNF746, ZNF836, ZNF841, ZSWIM5, ZWINT
